ZNF33A (zinc finger protein 33A)
Homo sapiens, ChEA3 tissue library, osteoblast

Content: genes co-expressed with the factor in samples of this tissue

Co-expressed genes (300):
PEX1, RCOR3, RALGAPA1, ELK4, JMY, ZNF529, FBXO25, TTBK2, NHLRC2, ETAA1, SMAD4, PPM1A, ATF2, N4BP2L2, ZNF638, CAPN7, CARF, RB1CC1, BCLAF3, ZBTB37, MIER1, XRN1, FAM135A, TMEM106B, SNX13,
EPS15, ULK2, FBXO3, ZNF181, UBN2, SEPSECS, ZNF624, ZNF436, DCAF10, ZBTB1, SERAC1, IFT80, MKLN1, PAN3, ZNF197, DOP1A, ICE2, FRS2, TRIM13, NCOA2, SHPRH, SENP6, BMPR1A, ARHGEF12, PCMTD1,
ZNF84, SPG11, SPAST, ANKRD10, ZNF91, WASHC4, MPDZ, ZBTB10, SNRK, USP45, RAB33B, FBXL3, TDRD3, BRD10, TBC1D5, PMS1, RAB11FIP1P1, SETX, ZNF800, ZNF655, ZYG11B, CPLANE1, MON2, USP34, CGGBP1,
FGF14, DCAF17, ZMYM5, ARHGAP5, ZXDB, ZNF354C, DMXL1, RP11-1023L17.1, TASOR, POLI, ZKSCAN8, BRWD1, ATM, ZNF12, ZFYVE16, ACAP2, ELF2, ZNF708, SMG1, BCKDHB, KMT2C, RESF1, S100PBP, TUT4, ARHGAP12,
APPBP2, BLTP1, WDR11, REV1, ZNF780B, NF1, JMJD1C, ZNF441, ANGEL2, PARGP1, GAB1, ZNF615, MBTD1, KRIT1, AGGF1, HECTD1, SLC66A3, TRAPPC11, PTPN4, UBXN7, MED13, ZFP90, PTPRG, TTN, VPS50,
ARHGAP32, ZMYM2, SIKE1, FBXL4, VPS13B, TRAPPC8, VPS54, DCUN1D1, ZC3H11A, SCYL3, ARIH1, ANKRD18EP, UBE4A, EPC1, TANK, PHC3, TBC1D12, RNF139, SP3, SNX14, CENPC, ATAD2B, FCHO2, TTC14, RNPC3,
WDR35, GOLM2, ZBTB44, MAP3K2, CATSPERE, UBR2, ZZZ3, CLIP4, MORC3, PIKFYVE, SLC38A2, FAT4, PLEKHM3, CASD1, SAXO6, CEP95, ATG2B, GTF2IRD2B, CDC42BPA, DENND4C, NPIPB4, DNAJB14, SH3YL1, RPS6KB1, ANKRD36,
KIF27, SAV1, ZSCAN23, TRIM33, ZNF776, SBF2, BMS1P2, PALS2, FEM1B, BRAF, TMEM161B, PHKB, SOS2, CDK13, ZNF333, EFCAB13, ZFYVE9, SESTD1, TRIM4, DDR2, MRPS31P5, CMTR2, TTC39B, ZNF148, ZNF227,
PTEN, RBM26, N4BP2, BNIP2, UBTD2, ZRANB1, ESYT2, SCAF11, ATMIN, MYNN, MYO1E, IARS1, PHF20L1, VPS8, PCM1, PFN1P2, LATS1, MIA3, INO80D, ZNF623, ZNF417, CFAP97, RUFY2, HYCC2, ZBTB41,
RP11-632K20.7, SP1, HECTD2, ZNF652, OTULIN, TOGARAM1, PDS5A, ZNF280D, VPS13D, BAZ2B, SPIN1, HIPK3, HACE1, MARCHF1, OXR1, AGO4, TECRL, VPS36, TARBP1, FBN1, KLHDC1, OFD1, SLC30A7, ZKSCAN1, PGAP1,
SETBP1, NR1D2, ABHD18, TNKS, RIMKLBP2, TRPM7, GABPA, APPL1, KCTD3, B3GALNT2, RNF217, SCAF8, RUFY3, ADGB, RBMS3, MIB1, TEX35, SECISBP2, ZNF570, ECPAS, HECA, CCDC180, ZNF224, MARCHF7, HCFC2,
RBM39, NAA30, ANKIB1, LRCH3, XPOT, ALG13, BMS1P1, PLG, LRRC37A16P, EFCAB7, RBM12B, HELZ, ZC3H14, ZNF621, RP11-484L7.2, DST, LPGAT1, GPBP1, DCDC2B, ITSN2, FER, CEP85L, NKTR, ANKAR, ZNF518A
